primary pigmented nodular adrenocortical disease 3
Drosophila melanogaster, Alliance of Genome Resources disease annotations

A primary pigmented nodular adrenocortical disease that has material basis in heterozygous mutation in the PDE8B gene on chromosome 5q13.3.

Identifier: DOID:0070548
Synonyms: adrenal Cushing syndrome, due to PPNAD3; PPNAD3
Parent terms: is a primary pigmented nodular adrenocortical disease
Evidence codes: IEA electronic annotation

Associated genes (1):
- Pde8 (Phosphodiesterase 8): implicated via orthology, IEA based on PDE8B (Hsa)
